# decreased pigmentation in the whole organism

Organism: Xenopus laevis
Source: Xenbase phenotype annotations

Decreased or loss of pigmentation of whole organism.

Genes whose perturbation gives this phenotype (10):
- ets1.L (v-ets avian erythroblastosis virus E26 oncogene homolog 1 L homeolog): mRNA injection PMID:26198637; morpholino injection PMID:26198637
- tmem79.S (transmembrane protein 79 S homeolog): morpholino injection PMID:32924931
- ets1.S (v-ets avian erythroblastosis virus E26 oncogene homolog 1 S homeolog): mRNA injection PMID:26198637; morpholino injection PMID:26198637
- rbm38.S (RNA binding motif protein 38 S homeolog): mRNA injection PMID:22261149
- atp4a.L (ATPase H+/K+ transporting subunit alpha L homeolog): morpholino injection PMID:22832275
- tmem79.L (transmembrane protein 79 L homeolog): morpholino injection PMID:32924931
- rbm38.L (RNA binding motif protein 38 L homeolog): mRNA injection PMID:22261149
- tyr.S (tyrosinase S homeolog): CRISPR PMID:25897376
- atp4a.S (ATPase H+/K+ transporting subunit alpha S homeolog): morpholino injection PMID:22832275
- tyr.L (tyrosinase L homeolog): CRISPR PMID:25897376

Identifier: XPO:0103927
Synonyms: loss of pigment in the whole organism; whole organism hypopigmentation
